# IgM only B cell, Peripheral blood

Organism: Homo sapiens
Source: CellMarker 2.0
Tissue: Peripheral blood
Condition: normal

Marker genes (4):
- CD19 (CD19 molecule): experiment (PMID 34594342)
- CD27 (CD27 molecule): experiment (PMID 34594342)
- CD40LG (CD40 ligand): experiment (PMID 34594342)
- MS4A1 (membrane spanning 4-domains A1): reported as CD20; experiment (PMID 34594342)

Papers: Differential DNA Damage Response of Peripheral Blood Lymphocyte Populations. Frontiers in immunology 2021 (PMID 34594342)
